GO term: epithelial tube morphogenesis
Species: Canis lupus familiaris
Database: Gene Ontology annotations
Description: The process in which the anatomical structures of a tube are generated and organized from an epithelium. Epithelial tubes transport gases, liquids and cells from one site to another and form the basic structure of many organs and tissues, with tube shape and organization varying from the single-celled excretory organ in Caenorhabditis elegans to the branching trees of the mammalian kidney and insect tracheal system.
Identifier: GO:0060562
Parent terms: is a morphogenesis of an epithelium; is a tube morphogenesis
Child terms with annotated genes: embryonic heart tube morphogenesis (22); branching morphogenesis of an epithelial tube (24); mammary gland duct morphogenesis (2); endothelial tube morphogenesis (3); renal tubule morphogenesis (21); otic vesicle morphogenesis (1); metanephric tubule morphogenesis (4); epithelial tube formation (26); nephric duct morphogenesis (4)
Aspect: biological process
Evidence codes: IEA electronic annotation

Genes annotated directly (2):
- KDR (kinase insert domain receptor): involved in, IEA
- SLIT2 (slit guidance ligand 2): involved in, IEA

Further genes annotated to more specific terms (74):
- SFRP2 (secreted frizzled related protein 2)
- PERP (p53 apoptosis effector related to PMP22)
- ASB2 (ankyrin repeat and SOCS box containing 2)
- WNT11 (Wnt family member 11)
- MTHFD1L (methylenetetrahydrofolate dehydrogenase (NADP+ dependent) 1 like)
- NRARP (NOTCH regulated ankyrin repeat protein)
- TGFB1 (transforming growth factor beta 1)
- LHX1 (LIM homeobox 1)
- TBX20 (T-box transcription factor 20)
- SEMA4C (semaphorin 4C)
- DNAAF19 (dynein axonemal assembly factor 19)
- WNK4 (WNK lysine deficient protein kinase 4)
- TGFBR2 (transforming growth factor beta receptor 2)
- TIE1 (tyrosine kinase with immunoglobulin like and EGF like domains 1)
- RHOB (ras homolog family member B)
- GATA4 (GATA binding protein 4)
- CTSH (cathepsin H)
- MET (MET proto-oncogene, receptor tyrosine kinase)
- ENG (endoglin)
- PKHD1 (PKHD1 ciliary IPT domain containing fibrocystin/polyductin)
- GDF2 (growth differentiation factor 2)
- FOXH1 (forkhead box H1)
- GRHL3 (grainyhead like transcription factor 3)
- SOX17 (SRY-box transcription factor 17)
- TGFB2 (transforming growth factor beta 2)
- BCL10 (BCL10 immune signaling adaptor)
- CELSR1 (cadherin EGF LAG seven-pass G-type receptor 1)
- LGR4 (leucine rich repeat containing G protein-coupled receptor 4)
- CTNNB1 (catenin beta 1)
- FGF1 (fibroblast growth factor 1)
- GDNF (glial cell derived neurotrophic factor)
- LUZP1 (leucine zipper protein 1)
- PRICKLE1 (prickle planar cell polarity protein 1)
- DVL2 (dishevelled segment polarity protein 2)
- NOTCH2 (notch receptor 2)
- PHACTR4 (phosphatase and actin regulator 4)
- MESP1 (mesoderm posterior bHLH transcription factor 1)
- HS3ST3A1 (heparan sulfate-glucosamine 3-sulfotransferase 3A1)
- BMP7 (bone morphogenetic protein 7)
- DLL4 (delta like canonical Notch ligand 4)
- MKS1 (MKS transition zone complex subunit 1)
- VASP (vasodilator stimulated phosphoprotein)
- GREM1 (gremlin 1, DAN family BMP antagonist)
- NPHP3 (nephrocystin 3)
- SEMA3E (semaphorin 3E)
- OSR1 (odd-skipped related transcription factor 1)
- KIF26B (kinesin family member 26B)
- TBX2 (T-box transcription factor 2)
- RASIP1 (Ras interacting protein 1)
- CCDC40 (coiled-coil domain 40 molecular ruler complex subunit)
- A0A8I3RV69
- LOC489516 (heparan sulfate glucosamine 3-O-sulfotransferase 3B1)
- NOG (noggin)
- SMO (smoothened, frizzled class receptor)
- IRX3 (iroquois homeobox 3)
- WT1 (WT1 transcription factor)
- PKD2 (polycystin 2, transient receptor potential cation channel)
- EPHA2 (EPH receptor A2)
- IHH (Indian hedgehog signaling molecule)
- COL4A1 (collagen type IV alpha 1 chain)
- DNAAF1 (dynein axonemal assembly factor 1)
- PODXL (podocalyxin like)
- SOX9 (SRY-box transcription factor 9)
- FGF10 (fibroblast growth factor 10)
- ACVR1 (activin A receptor type 1)
- RALA (RAS like proto-oncogene A)
- NOTCH1 (notch receptor 1)
- GATA3 (GATA binding protein 3)
- EDNRA (endothelin receptor type A)
- PAX8 (paired box 8)
- BMP4 (bone morphogenetic protein 4)
- LOC609612 (folate receptor alpha)
- DVL1 (dishevelled segment polarity protein 1)
- HES5 (hes family bHLH transcription factor 5)
